phosphate-containing compound metabolic process
Bos taurus, Gene Ontology annotations

The chemical reactions and pathways involving the phosphate group, the anion or salt of any phosphoric acid.

Identifier: GO:0006796
Synonyms: phosphate metabolism
Parent terms: is a metabolic process
Child terms with annotated genes: phosphorylation (44); dephosphorylation (57)
Aspect: biological process
Evidence codes: IBA biological aspect of ancestor; IEA electronic annotation; ISS sequence or structural similarity

Genes annotated directly (5):
- LHPP (phospholysine phosphohistidine inorganic pyrophosphate phosphatase): involved in, ISS
- EPM2A (EPM2A glucan phosphatase, laforin): involved in, IEA
- PPA1 (inorganic pyrophosphatase 1): involved in, IEA; IBA
- TGFB1 (transforming growth factor beta 1): involved in, IEA; ISS
- PPA2 (inorganic pyrophosphatase 2): involved in, IEA; IBA

Further genes annotated to more specific terms (101):
AAK1, ALPI, BPNT1, BPNT2, CAMK2B, CAMK2D, CDK1, CDK10, CDK2, COQ8A, CSNK1A1, CSNK1B, CSNK1D, CSNK2A2, DGKA, DGKD, DGKE, DGKG, DGKI, DGKQ, DGKZ, DUSP18, DUSP29, FIG4, FYN,
GALK1, GALK2, GLYCTK, GNPTAB, GNPTG, IGF1R, IMPA1, IMPA2, INPP1, INPP5A, INPP5B, INPP5D, INPP5E, INPP5F, INPP5J, INPP5K, INPPL1, LIMD1, LIMK2, LOC101905992, LOC521746, MAP3K7, MTM1, MTMR1, MTMR2,
MTMR3, MTMR4, MTMR6, MTMR7, MTMR8, MTMR9, OCRL, PANK3, PCK1, PDP1, PDXP, PIP4P1, PIP4P2, PKN1, PLPP1, PLPP2, PLPP3, PLPP4, PLPP5, PLPP6, PLPPR1, PLPPR2, PLPPR4, PLPPR5, POMK,
PPM1A, PPM1B, PPP1CA, PPP1CB, PPP1CC, PPP2CA, PPP3CA, PPP4C, PRKACB, PRKRA, PTEN, PTPN22, PTPRF, RBKS, RPS6KB1, S100B, SACM1L, SGPP2, STK10, SYNJ1, SYNJ2, TKFC, TNK2, TOLLIP, VRK1,
YWHAZ
